abnormality of the genitourinary system
Homo sapiens, Harmonizome dataset HPO Gene-Disease Associations

The presence of any abnormality of the genitourinary system. (Human Phenotype Ontology, HP_0000119)

Link: http://compbio.charite.de/hpoweb/showterm?id=HP:0000119
Set type: phenotype
Association: gene-phenotype associations by mapping disease genes to disease phenotypes
Measurement: association by data aggregation

Genes (1323):
A2ML1, AAGAB, AARS2, AASS, ABCA12, ABCA4, ABCC2, ABCC6, ABCD1, ABCD3, ABCD4, ACAD9, ACADM, ACADS, ACADVL, ACE, ACP5, ACSF3, ACSL4, ACTA2, ACTB, ACTG1, ACTG2, ACTN4, ACVRL1,
ADA, ADA2, ADAMTS13, AGA, AGGF1, AGK, AGPAT2, AGT, AGTR1, AGXT, AHI1, AIP, AIRE, AKR1C2, AKT1, AKT2, AKT3, ALDH4A1, ALDOB, ALG1, ALG12, ALG8, ALMS1, ALOX12B, ALPL,
ALS2, ALX4, AMER1, AMH, AMHR2, AMMECR1, AMN, AMT, ANK1, ANKRD11, ANKS6, ANOS1, ANTXR1, ANTXR2, AP1S2, AP2S1, AP5Z1, APC, APOA1, APOE, APOL1, APRT, AQP2, AR, ARG1,
ARHGAP31, ARHGDIA, ARID1A, ARID1B, ARL2BP, ARL6, ARMC5, ARNT2, ARSA, ARSB, ARSL, ARVCF, ARX, ASAH1, ASL, ASXL1, ATIC, ATL1, ATM, ATP5F1E, ATP6V0A4, ATP6V1B1, ATP7A, ATP7B, ATPAF2,
ATR, ATRX, ATXN1, ATXN10, ATXN2, ATXN3, AUH, AURKC, AVP, AVPR2, AXIN1, AXIN2, B3GALNT2, B3GALT6, B3GLCT, B3GNT1, B4GALNT1, B4GALT7, B9D1, B9D2, BAX, BAZ1B, BBIP1, BBS1, BBS10,
BBS12, BBS2, BBS4, BBS5, BBS7, BBS9, BCOR, BCR, BCS1L, BDNF, BEST1, BLM, BMP15, BMP4, BMPER, BMPR1A, BMPR1B, BRAF, BRCA1, BRCA2, BRIP1, BRWD3, BSCL2, BSND, BTD,
BTK, BUB1, BUB1B, BUB3, C1QA, C1QB, C1QC, C1R, C2CD3, C3, C4A, CA2, CA4, CACNA1D, CAMKMT, CARD9, CASP10, CASR, CATSPER1, CATSPER2, CAV1, CBS, CBX2, CC2D2A, CCBE1,
CCDC22, CCDC39, CCDC40, CCDC8, CCN2, CCND2, CCNO, CCNQ, CCR6, CD151, CD2AP, CD320, CD59, CD96, CDC6, CDC73, CDH1, CDHR1, CDK4, CDKN1B, CDKN1C, CDT1, CEP164, CEP290, CEP41,
CEP57, CEP83, CERKL, CFAP298, CFAP418, CFH, CFHR5, CFI, CFTR, CHD7, CHL1, CHMP2B, CHN1, CHRM3, CHRNA1, CHRND, CHRNG, CHST14, CHUK, CIITA, CILK1, CISD2, CITED2, CLCN5, CLCNKA,
CLCNKB, CLDN16, CLDN19, CLEC7A, CLIC2, CLIP2, CLMP, CLP1, CLPP, CLRN1, CNBP, CNGA1, CNGB1, CNTN4, COA5, COG6, COL14A1, COL18A1, COL1A1, COL3A1, COL4A1, COL4A3, COL4A4, COL4A5, COL5A1,
COL5A2, COL7A1, COLEC11, COMT, COQ2, COQ6, COQ8B, COX10, COX14, COX20, COX6B1, COX7B, CP, CPLANE1, CPS1, CPT1A, CPT2, CRB1, CRBN, CREBBP, CRKL, CRPPA, CRTAP, CRX, CSPP1,
CTC1, CTCF, CTDP1, CTH, CTLA4, CTNNB1, CTNS, CUBN, CUL4B, CUL7, CXCR4, CYB5A, CYP11A1, CYP11B1, CYP11B2, CYP17A1, CYP19A1, CYP21A2, CYP24A1, CYP27A1, CYP27B1, CYP4F22, CYP7B1, D2HGDH, DACT1,
DAZ1, DBH, DCAF17, DCC, DCHS1, DCLRE1C, DCX, DDHD2, DGKE, DGUOK, DHCR24, DHCR7, DHDDS, DHH, DHODH, DHTKD1, DIAPH2, DIS3L2, DKC1, DLD, DLG3, DLL3, DMPK, DMRT1, DMRT2,
DNA2, DNAAF1, DNAAF3, DNAAF4, DNAAF5, DNAI1, DNAI2, DNAJC19, DNASE1L3, DOK7, DPAGT1, DPY19L2, DSE, DSP, DUSP6, DYNC2H1, DYNC2I1, DYNC2I2, EBP, ECE1, EFEMP2, EFNB1, EHHADH, EHMT1, EIF2AK3,
EIF2B1, EIF2B2, EIF2B3, EIF2B4, EIF2B5, ELN, ELP1, EMG1, ENG, EP300, EPCAM, EPG5, EPHX1, ERBB3, ERCC1, ERCC2, ERCC3, ERCC4, ERCC5, ERCC6, ERCC8, ERLIN2, ESCO2, ESR1, ETFA,
ETFB, ETFDH, ETHE1, EVC, EVC2, EWSR1, EXT1, EYA1, EYS, EZH2, F10, F2, F5, F7, FA2H, FAH, FAM111A, FAM161A, FAM20A, FAM20C, FAN1, FANCA, FANCB, FANCC, FANCD2,
FANCE, FANCF, FANCG, FANCI, FANCL, FANCM, FARS2, FASTKD2, FAT4, FBLN5, FBN1, FBXL4, FERMT1, FEZF1, FGA, FGB, FGD1, FGF10, FGF17, FGF20, FGF23, FGF8, FGFR1, FGFR2, FGFR3,
FGG, FH, FIG4, FIGLA, FKBP14, FKRP, FKTN, FLCN, FLII, FLNA, FLNB, FLRT3, FLT4, FLVCR1, FMO3, FMR1, FN1, FNBP4, FOS, FOXC1, FOXC2, FOXF1, FOXI1, FOXL2, FRAS1,
FREM1, FREM2, FSCN2, FSHB, FSHR, FTCD, FTO, FUCA1, FUS, FUZ, FXYD2, G6PC1, G6PC3, GABRD, GALE, GALNS, GALNT3, GALT, GATA1, GATA3, GATA4, GATA5, GATA6, GATM, GBA1,
GBA2, GBE1, GCDH, GCSH, GDF1, GDF2, GDF3, GDF6, GFI1B, GHR, GJA1, GJA5, GJB2, GJB3, GJB4, GJB6, GJC2, GK, GLA, GLB1, GLDC, GLI2, GLI3, GLIS2, GLIS3,
GLYCTK, GNA11, GNAS, GNAS-AS1, GNPTAB, GNRH1, GNRHR, GNS, GOPC, GP1BA, GP1BB, GP6, GP9, GPC3, GPC4, GPC6, GRHPR, GRIP1, GSC, GSN, GTF2H5, GTF2I, GTF2IRD1, GUCA1B, GUCY1A1,
GUCY2D, GUSB, H19, H6PD, HADH, HADHA, HADHB, HAMP, HARS2, HBA1, HBA2, HBB, HCCS, HCFC1, HDAC4, HDAC8, HES7, HESX1, HEXB, HFE, HFM1, HGD, HGSNAT, HHAT, HIBCH,
HIC1, HIRA, HJV, HLA-B, HLA-DPB1, HLA-DRB1, HLCS, HMBS, HMGA2, HMGCL, HMOX1, HNF1A, HNF1B, HOGA1, HOXA13, HOXD13, HPRT1, HPS1, HPSE2, HRAS, HS6ST1, HSD17B3, HSD17B4, HSD3B2, HSPD1,
HSPG2, HTRA1, HUWE1, HYAL1, HYLS1, IDH1, IDH2, IDH3B, IDS, IDUA, IER3IP1, IFIH1, IFT122, IFT140, IFT172, IFT27, IFT43, IFT80, IGF2, IGHMBP2, IGHV4-34, IL10, IL10RB, IL12RB2, IL17F,
IL17RA, IL17RD, IL23R, IL2RG, IL7R, IMPDH1, IMPG2, INF2, INPP5E, INPPL1, INSL3, INSR, INVS, IQCB1, IRF5, IRF6, IRX5, ISCU, ITGA2B, ITGA3, ITGA6, ITGA8, ITGB3, ITGB4, IVD,
JAG1, JAM3, KANSL1, KAT6B, KCNAB2, KCNE5, KCNJ1, KCNJ10, KCNJ5, KCNQ1OT1, KCTD1, KDM5C, KDM6A, KIF1A, KIF1B, KIF5A, KIF7, KIFBP, KISS1, KISS1R, KIT, KIZ, KL, KLF6, KLHL10,
KLHL7, KLLN, KMT2D, KRAS, KRT17, LAMB2, LARGE1, LARS2, LCAT, LDHA, LEMD3, LEPR, LETM1, LFNG, LHB, LHCGR, LHX1, LHX3, LHX4, LIG4, LIMK1, LIPN, LMBRD1, LMNA, LMNB1,
LMNB2, LMX1B, LPIN1, LPIN2, LRAT, LRIG2, LRP2, LRP4, LRP5, LRRFIP2, LTBP4, LYZ, LZTFL1, MAD1L1, MAFB, MAGEL2, MAK, MAMLD1, MAP2K1, MAP2K2, MAP3K1, MAPK1, MARS2, MASP1, MBD5,
MBTPS2, MCC, MCCC1, MCCC2, MCEE, MCFD2, MCPH1, MDM2, MECP2, MED12, MEFV, MEGF8, MEOX1, MERTK, MESP2, MET, MID1, MIPOL1, MITF, MKKS, MKS1, MLH1, MLH3, MMAA, MMAB,
MMACHC, MMADHC, MMP1, MMUT, MNX1, MOCS1, MOCS2, MPC1, MPLKIP, MPST, MRPS22, MSH2, MSH6, MSR1, MSX1, MT-CO1, MT-CO2, MT-CO3, MT-ND1, MT-ND4, MT-ND5, MT-ND6, MT-TE, MT-TF, MT-TH,
MT-TK, MT-TL1, MT-TQ, MT-TS1, MT-TS2, MT-TW, MTHFR, MTM1, MTR, MTRR, MUC1, MYD88, MYH3, MYH9, MYO1E, NAA10, NAGA, NAGLU, NALCN, NANOS1, NBEAL2, NBN, NDN, NDP, NECTIN1,
NEK1, NEK2, NEK8, NELFA, NEU1, NEXMIF, NF1, NFIX, NHERF1, NHP2, NIN, NIPA1, NIPAL4, NIPBL, NKX2-5, NLRP3, NLRP7, NME1, NOBOX, NOD2, NOP10, NOTCH2, NOTCH3, NPHP1, NPHP3,
NPHP4, NPHS1, NPHS2, NR0B1, NR2E3, NR3C1, NR5A1, NRAS, NRL, NSD1, NSD2, NSDHL, NSMF, NSUN2, NT5C3A, OBSL1, OCLN, OCRL, OFD1, OGG1, OPHN1, OPLAH, ORC1, ORC4, ORC6,
OTC, OTX2, OXCT1, PAFAH1B1, PAH, PALB2, PANK2, PAPSS2, PAX1, PAX2, PAX3, PAX6, PC, PCARE, PCCA, PCCB, PCK1, PCK2, PCNT, PCSK1, PDE11A, PDE4D, PDE6A, PDE6B, PDE6D,
PDE6G, PDE8B, PDGFRB, PDGFRL, PDSS2, PEPD, PET100, PEX1, PEX10, PEX11B, PEX12, PEX13, PEX14, PEX16, PEX19, PEX2, PEX26, PEX3, PEX5, PEX6, PEX7, PFKM, PGAM2, PGK1, PGM3,
PGR, PHEX, PHF6, PHF8, PHGDH, PHKA1, PHYH, PIEZO1, PIEZO2, PIGA, PIGL, PIGN, PIGO, PIGT, PIK3CA, PIK3R1, PIK3R2, PINK1, PITX2, PKD1, PKD2, PKHD1, PLAU, PLCD1, PLCE1,
PLEC, PLG, PLIN1, PLOD1, PLOD2, PLP1, PMM2, PMS1, PMS2, PNP, PNPLA6, POC1A, POF1B, POLA1, POLD1, POLG, POLR1C, POLR1D, POLR3A, POLR3B, POMGNT1, POMGNT2, POMK, POMT1, POMT2,
POR, PORCN, POU6F2, PPARG, PPM1B, PPP1R3A, PQBP1, PRCC, PRCD, PRDM16, PREPL, PRKAR1A, PRKCD, PRKCSH, PRKN, PRLR, PRNP, PRODH, PROK2, PROKR2, PROM1, PROP1, PRPF3, PRPF31, PRPF4,
PRPF6, PRPF8, PRPH2, PRPS1, PRRX1, PRTN3, PSAP, PSAT1, PSMC3IP, PSTPIP1, PTCH1, PTCH2, PTDSS1, PTEN, PTH1R, PTPN11, PTPN12, PTPN22, PTPN3, PTPRJ, PTPRO, PUF60, PUS1, PYCR1, PYGM,
RAB18, RAB23, RAB3GAP1, RAB3GAP2, RAB40AL, RAD21, RAD51C, RAD54B, RAF1, RAG1, RAG2, RAI1, RAPSN, RARB, RB1, RBBP8, RBM10, RBM28, RBM8A, RBP3, RDH12, RECQL4, REEP1, REEP2, REN,
RET, RETREG1, RFC2, RFX5, RFXANK, RFXAP, RGR, RHO, RIN2, RIPK4, RIT1, RLBP1, RMND1, RMRP, RNASEL, RNF139, RNF216, RNU4ATAC, ROBO2, ROM1, ROR2, RP1, RP2, RP9, RPE65,
RPGR, RPGRIP1, RPGRIP1L, RPL11, RPL15, RPL26, RPL35A, RPL5, RPS10, RPS17, RPS19, RPS24, RPS26, RPS29, RPS6KA3, RPS7, RRM2B, RSPH1, RSPH9, RTEL1, RTN2, RXFP2, RXYLT1, RYR1, SACS,
SAG, SALL1, SALL4, SARS2, SATB2, SBDS, SC5D, SCARB2, SCNN1A, SCNN1B, SCNN1G, SCP2, SDCCAG8, SDHB, SDHC, SDHD, SEC23A, SEC63, SEMA3A, SEMA3E, SEMA4A, SEPTIN12, SERAC1, SERPINA1, SERPINE1,
SERPINH1, SETBP1, SETD5, SF3B4, SFTPC, SGSH, SHANK3, SHH, SHOC2, SI, SIGMAR1, SIL1, SIX1, SIX5, SIX6, SKI, SKIC3, SLC12A1, SLC12A3, SLC16A12, SLC17A5, SLC19A2, SLC1A1, SLC20A2, SLC22A12,
SLC25A20, SLC26A2, SLC26A4, SLC29A3, SLC2A2, SLC2A9, SLC34A1, SLC34A2, SLC34A3, SLC35D1, SLC36A2, SLC37A4, SLC39A4, SLC3A1, SLC46A1, SLC49A4, SLC4A1, SLC4A4, SLC52A2, SLC52A3, SLC5A1, SLC5A2, SLC6A19, SLC6A20, SLC7A14,
SLC7A7, SLC7A9, SLC9A6, SLCO5A1, SLITRK6, SLX4, SMAD3, SMAD4, SMARCA2, SMARCA4, SMARCAL1, SMARCB1, SMARCE1, SMC1A, SMC3, SMOC1, SMS, SNAI2, SNAP29, SNRNP200, SNRPN, SNX3, SOS1, SOX10, SOX11,
SOX17, SOX18, SOX2, SOX3, SOX9, SPAST, SPATA16, SPATA7, SPG11, SPG7, SPINK5, SPRY4, SQSTM1, SRCAP, SRD5A2, SRY, SSTR5, STAC3, STAG3, STAMBP, STAR, STAT1, STAT4, STEAP3, STK11,
STRA6, STRADA, STRC, STS, STT3B, STUB1, STX16, SUCLA2, SUCLG1, SUFU, SULF1, SUMF1, SUOX, SYCP3, TAC3, TACO1, TACR3, TAF4B, TALDO1, TAT, TBC1D20, TBC1D24, TBCE, TBL2, TBP,
TBX1, TBX15, TBX2, TBX22, TBX3, TBX4, TBX6, TCF4, TCN2, TCOF1, TCTN2, TCTN3, TERC, TERT, TFAP2A, TFE3, TFR2, TGFB1, TGFBR1, TGFBR2, TGM1, THOC6, TINF2, TK2, TLR4,
TMCO1, TMEM138, TMEM216, TMEM231, TMEM237, TMEM67, TMEM70, TNFRSF11A, TNFRSF11B, TNFRSF1A, TNXB, TOPORS, TP53, TP63, TPM2, TRAF3IP2, TREM2, TREX1, TRIM32, TRIM37, TRMT10A, TRPC6, TRPS1, TRPV4, TSC1,
TSC2, TSPYL1, TTC21B, TTC8, TTR, TUB, TULP1, TWIST1, TWIST2, TWNK, TYROBP, UBA1, UBE2A, UBE3B, UBR1, UFD1, UMOD, UMPS, UNG, UPB1, UPF3B, UQCC2, UROS, USB1, USH2A,
USP9Y, VAMP7, VANGL1, VANGL2, VDR, VHL, VIPAS39, VPS13A, VPS13B, VPS33B, VWF, WAS, WASHC5, WDPCP, WDR11, WDR19, WDR35, WFS1, WIPF1, WNT10A, WNT3, WNT4, WNT5A, WNT7A, WRAP53,
WRN, WT1, WWOX, XDH, XPNPEP3, YAP1, YARS2, YWHAE, ZBTB16, ZBTB20, ZDHHC9, ZEB2, ZFPM2, ZFYVE26, ZIC3, ZMPSTE24, ZMYND10, ZMYND15, ZNF423, ZNF513, ZNF592, ZP1, ZSWIM6
